# Mta2 (metastasis-associated gene family, member 2)

Organism: Mus musculus
Source: TransmiR v3, ChIP-seq

Level 1: binding at a predicted promoter (85):
- mmu-mir-101c
- mmu-mir-106b
- mmu-mir-1191a
- mmu-mir-1199
- mmu-mir-12180
- mmu-mir-12185
- mmu-mir-12193
- mmu-mir-12201
- mmu-mir-12202
- mmu-mir-142a
- mmu-mir-151
- mmu-mir-1668
- mmu-mir-1893
- mmu-mir-1901
- mmu-mir-1902
- mmu-mir-1932
- mmu-mir-1945
- mmu-mir-1946b
- mmu-mir-1956
- mmu-mir-1962
- mmu-mir-207
- mmu-mir-21a
- mmu-mir-25
- mmu-mir-28a
- mmu-mir-3064
- mmu-mir-3075
- mmu-mir-3087
- mmu-mir-3102
- mmu-mir-331
- mmu-mir-3965
- mmu-mir-3968
- mmu-mir-455
- mmu-mir-497b
- mmu-mir-5104b
- mmu-mir-5106
- mmu-mir-5135
- mmu-mir-5616
- mmu-mir-5620
- mmu-mir-5627
- mmu-mir-599
- mmu-mir-6236
- mmu-mir-6539
- mmu-mir-6546
- mmu-mir-6769b
- mmu-mir-688
- mmu-mir-6912
- mmu-mir-6921
- mmu-mir-6922
- mmu-mir-6924
- mmu-mir-6926
- mmu-mir-6936
- mmu-mir-6943
- mmu-mir-6950
- mmu-mir-6956
- mmu-mir-6957
- mmu-mir-6977
- mmu-mir-6982
- mmu-mir-7007
- mmu-mir-7012
- mmu-mir-7023
- mmu-mir-7037
- mmu-mir-7055
- mmu-mir-7060
- mmu-mir-7085
- mmu-mir-7088
- mmu-mir-7094-1
- mmu-mir-7212
- mmu-mir-7213
- mmu-mir-7216
- mmu-mir-7220
- mmu-mir-762
- mmu-mir-763
- mmu-mir-7656
- mmu-mir-7658
- mmu-mir-7671
- mmu-mir-804
- mmu-mir-8091
- mmu-mir-8099-1
- mmu-mir-8111
- mmu-mir-8113
- mmu-mir-875
- mmu-mir-93
- mmu-mir-9718
- mmu-mir-9768
- mmu-mir-9b-3

Level 2: binding at a promoter supported by high-throughput data (189):
mmu-let-7i, mmu-mir-103-1, mmu-mir-107, mmu-mir-1190, mmu-mir-1192, mmu-mir-1198, mmu-mir-128-2, mmu-mir-1306, mmu-mir-148a, mmu-mir-148b, mmu-mir-150, mmu-mir-155, mmu-mir-181a-1, mmu-mir-181b-1, mmu-mir-1839, mmu-mir-1843a, mmu-mir-186, mmu-mir-1898, mmu-mir-1927, mmu-mir-1929, mmu-mir-1931, mmu-mir-1936, mmu-mir-1938, mmu-mir-1943, mmu-mir-1950,
mmu-mir-1958, mmu-mir-1960, mmu-mir-1966, mmu-mir-1967, mmu-mir-1968, mmu-mir-1982, mmu-mir-1b, mmu-mir-210, mmu-mir-219b, mmu-mir-22, mmu-mir-23b, mmu-mir-24-1, mmu-mir-26a-2, mmu-mir-26b, mmu-mir-27b, mmu-mir-29a, mmu-mir-29b-1, mmu-mir-29b-2, mmu-mir-29c, mmu-mir-3061, mmu-mir-3069, mmu-mir-3076, mmu-mir-3084-1, mmu-mir-3084-2, mmu-mir-3091,
mmu-mir-3098, mmu-mir-30d, mmu-mir-31, mmu-mir-3101, mmu-mir-3103, mmu-mir-3112, mmu-mir-32, mmu-mir-33, mmu-mir-342, mmu-mir-3473e, mmu-mir-3473f, mmu-mir-350, mmu-mir-3569, mmu-mir-3572, mmu-mir-3618, mmu-mir-466q, mmu-mir-491, mmu-mir-5114, mmu-mir-5116, mmu-mir-5123, mmu-mir-5125, mmu-mir-5128, mmu-mir-5130, mmu-mir-5131, mmu-mir-5133,
mmu-mir-546, mmu-mir-5618, mmu-mir-5619, mmu-mir-5622, mmu-mir-6391, mmu-mir-6399, mmu-mir-6418, mmu-mir-6516, mmu-mir-652, mmu-mir-6538, mmu-mir-6541, mmu-mir-664, mmu-mir-671, mmu-mir-6896, mmu-mir-6897, mmu-mir-6898, mmu-mir-6903, mmu-mir-6905, mmu-mir-6908, mmu-mir-6911, mmu-mir-6913, mmu-mir-6916, mmu-mir-692-1, mmu-mir-6928, mmu-mir-6931,
mmu-mir-6932, mmu-mir-6934, mmu-mir-6938, mmu-mir-6947, mmu-mir-6951, mmu-mir-6952, mmu-mir-6954, mmu-mir-6955, mmu-mir-6958, mmu-mir-6960, mmu-mir-6964, mmu-mir-6966, mmu-mir-6967-1, mmu-mir-6967-2, mmu-mir-6968, mmu-mir-697, mmu-mir-6973b, mmu-mir-6976, mmu-mir-6979, mmu-mir-6990, mmu-mir-6991, mmu-mir-6997, mmu-mir-6998, mmu-mir-6999, mmu-mir-7002,
mmu-mir-7003, mmu-mir-7005, mmu-mir-7009, mmu-mir-7013, mmu-mir-7016, mmu-mir-7021, mmu-mir-7024, mmu-mir-7026, mmu-mir-7027, mmu-mir-7028, mmu-mir-7034, mmu-mir-7036a, mmu-mir-7036b, mmu-mir-704, mmu-mir-7042, mmu-mir-7043, mmu-mir-7049, mmu-mir-705, mmu-mir-7052, mmu-mir-7053, mmu-mir-7054, mmu-mir-7058, mmu-mir-7061, mmu-mir-7063, mmu-mir-7064,
mmu-mir-7065, mmu-mir-7068, mmu-mir-7069, mmu-mir-7073, mmu-mir-7075, mmu-mir-7079, mmu-mir-7082, mmu-mir-7084, mmu-mir-7089, mmu-mir-7090, mmu-mir-7115, mmu-mir-719, mmu-mir-721, mmu-mir-7219, mmu-mir-7243, mmu-mir-7578, mmu-mir-7650, mmu-mir-7652, mmu-mir-7655, mmu-mir-7663, mmu-mir-7665, mmu-mir-7669, mmu-mir-7670, mmu-mir-7672, mmu-mir-7675,
mmu-mir-7677, mmu-mir-7682, mmu-mir-7687, mmu-mir-8092, mmu-mir-8095, mmu-mir-8097, mmu-mir-8098, mmu-mir-8104, mmu-mir-8107, mmu-mir-8108, mmu-mir-8112, mmu-mir-8114, mmu-mir-8119, mmu-mir-877
